# spermatogenic failure 56

Organism: Mus musculus
Source: Alliance of Genome Resources disease annotations
Evidence codes: IEA electronic annotation; TAS traceable author statement

A spermatogenic failure characterized by male infertility due to multiple morphologic abnormalities of the flagella with severely reduced sperm motility that has material basis in homozygous or compound heterozygous mutation in the DNAH10 gene on chromosome 12q24.31.

Associated genes (1):
- Dnah10 (dynein, axonemal, heavy chain 10): implicated, TAS (Dnah10<em2Yxc>) PMID:34237282; TAS (Dnah10<em1Yxc>) PMID:34237282 | implicated via orthology, IEA based on DNAH10 (Hsa)

Identifier: DOID:0112336
Synonyms: DNAH10-RELATED CONDITION; SPGF56
Parent terms: is a autosomal recessive disease; is a spermatogenic failure
